microRNA set: PAX4
Species: Homo sapiens
Database: miEAA, TransmiR Transcription factors precursor

microRNAs (2):
hsa-mir-144 hsa-mir-451a
